Becker muscular dystrophy
Homo sapiens, Enrichr library Rare Diseases GeneRIF Gene Lists

Set type: genes associated with a disease
Resource: https://www.ncbi.nlm.nih.gov/gene/about-generif

Genes (162):
ACSL4, ACTN2, ACVR1B, ADIPOQ, AKT1, ALDH1A1, AQP1, AQP4, ATN1, ATP2A1, ATXN1, ATXN8OS, BCL2, BGN, BMI1, CAPN1, CAPN2, CAPN3, CASP4, CASQ1, CCN2, CCR5, CCR7, CD82, CDK3,
CKM, CLCN1, CMYA5, COL6A5, COL6A6, CPT2, CTHRC1, CXCL1, CXCL11, CXCL2, CXCL3, CXCL8, DAG1, DCN, DMD, DNAJB2, DTNA, DTNB, DTNBP1, DYSF, EDN3, EN1, ESRRA, ETS1, FGF2,
FKRP, FKTN, FMR1, FN1, FST, GK, GPC1, HGF, HLA-A, HLA-B, HLA-DRB1, HSP90AA1, HSPG2, HTT, IDO1, IGF1, IKBKG, IL17A, IL1A, IL1B, IL4, IRF1, ITGA7, ITPR1, ITPR2,
ITPR3, KDR, LAMA1, LAMB1, LAMC1, LTBP4, MAFD2, MARK2, MB, MBNL1, MBNL2, MBNL3, MIR143, MIR150, MIR199A1, MIR206, MIR31, MMP2, MMP9, MS4A1, MSTN, MUC1, MYBPC3, MYH10, MYOM2,
MYOM3, NF1, NF2, NFE2L2, NGFR, NOS1, NR0B1, NR3C1, NRG1, NUP153, P2RX4, PAH, PAMR1, PANX1, PANX3, PARP1, PAX7, PDGFB, PLAU, PLAUR, PRKCQ, PROM1, PTRH2, RYR1, SDC3,
SERPINE1, SGCA, SGCB, SGCD, SGCG, SHOX, SIRT1, SLC25A4, SLC7A1, SLCO1B1, SNTA1, SNTG1, SP1, SPARC, SPATA18, SPP1, SPTAN1, SSPN, STX5, SYNC, SYNE1, SYNM, TAFAZZIN, TERF1, TGFB1,
TGFBR2, TGM2, TIMP1, TIMP2, TNF, TPT1, TRIM32, TRIM72, TRPV2, TTN, UTRN, VEGFA
